# Muscular Ventricular Septum Defect

Organism: Homo sapiens
Source: Harmonizome dataset DisGeNET Gene-Disease Associations
Set type: disease
Association: gene-disease associations curated from genetic association studies
Measurement: genetic association by data aggregation from genome-wide association and other genetic association studies

Genes (9):
- ASXL2 (ASXL transcriptional regulator 2)
- CITED2 (Cbp/p300 interacting transactivator with ED-rich tail 2)
- DNAJC19 (DnaJ heat shock protein family (Hsp40) member C19)
- FGFR2 (fibroblast growth factor receptor 2)
- GATA6 (GATA binding protein 6)
- HNRNPK (heterogeneous nuclear ribonucleoprotein K)
- MYRF (myelin regulatory factor)
- NKX2-5 (NK2 homeobox 5)
- TMEM258 (transmembrane protein 258)

Link: https://www.disgenet.org/browser/0/1/0/C0685707
